Organism: Homo sapiens
Source: ChEA3 tissue library, all tissues
Content: genes co-expressed with the factor in samples of this tissue

Co-expressed genes (300):
FOXJ1, CCDC78, CCDC17, CIMIP1, LRRC46, GAS2L2, TPPP3, WDR38, CCDC33, TEKT1, DCDC2B, CD164L2, LDLRAD1, CIBAR2, SPEF1, MS4A8, CDHR3, RSPH1, ODAD1, DNAI2, UBXN10, CLXN, FAM216B, SPATA18, C1orf87,
LRRC71, CFAP157, LRRC10B, CFAP65, CROCC2, SNTN, PLEKHS1, TSPAN1, C11orf16, CNGA4, CFAP45, RP11-467J12.4, CCDC190, ZMYND10, CYP2F1, CR392000.1, SCGB1A1, TMEM190, CFAP43, DNAH9, CFAP100, DNAH3, NWD1, DNAI1, LRRC23,
SAXO2, SPAG6, TUBA4B, BPIFB1, ROPN1L, WFDC2, ALDH3B1, CYP4B1, RSPH4A, DRC1, TBR1, SLC44A4, CRACDL, DRC3, TEKT4, SCGB3A1, VWA3B, DNAAF3, WFDC6, LOC102723475, TUBB4B, CROCC, MUC15, CFAP126, C11orf97,
CFAP57, CXCL17, CFAP46, CAPSL, NHLRC4, CAPS, CFAP73, SPAG17, APOBEC4, PRR29, CCDC187, DTHD1, PLEKHG7, CFAP52, CFAP141, DNAAF1, STOML3, DNAH10, TMEM231, KIF19, MAPK15, CFAP70, ERICH3, CFAP90, DNAH5,
FHAD1, DNAH12, CACNG6, DNAH2, FAM81B, CLIC6, CELSR1, FRMPD2, CIMAP3, CCDC146, GSTA2, MSMB, ARHGAP39, MORN5, MUC4, HOATZ, IFT140, CFAP44, ANKRD66, C7orf57, MRGPRX1, CIMIP2B, DNAAF8, RPSAP57, PIERCE1,
ZC3H12C, ECT2L, DNALI1, CDS1, ADH7, PRDX5, ATP2C2, BAIAP3, ECRG4, VWA3A, ANKMY1, ZBBX, AGBL2, AQP3, SLC4A5, DUOX1, TSPAN19, TJP3, CFAP91, LRRC43, TTLL9, CFAP184, TTC29, CCDC40, HYDIN,
DZIP1L, IFT172, ODAD2, ODAD3, ARMC3, ZBTB7C, SLC22A4, CAPN9, MUC5AC, SPAG8, ODAD4, DNAJA4, AQP5, ABCA13, FANK1, DRC7, CABCOCO1, AK8, TEKT2, CHST9, ALDH3A1, PLAAT2, NEK10, AGR3, ALOX15,
CFAP263, CFAP276, EFHC1, DHRS9, DNAH6, BAIAP2L1, DYNLRB2, CETN2, C22orf15, SRD5A2, DNAI3, WNT9A, PKD1P1, DYDC2, DUOXA1, DYNLT4, SAXO4, RRAD, DNAH1, CFAP53, CDHR4, MARCHF10, ELF3, SLPI, TTC21A,
MUC16, RIBC1, LRRC45, RP11-569D9.5, TRPV4, WDR90, TMC4, SCNN1A, ADGB, ZMIZ2, ANKRD65, DRC10, AK7, EYA2, SCNN1B, FAM187A, MUC20, CCNO, SERPINB11, MAP3K19, PCP4L1, RP11-495P10.9, FAM90A2P, BPIFA1, GRIN3B,
TIPE1, CYP2B7P, STEAP3, PAX9, LRRC56, CFAP77, GSTA1, FXYD3, DRC2, PLXNB2, SLFN13, CYP2A13, KATNIP, TTLL10, RP11-958N24.1, PPP1R16A, CRIP1, HCFC1, DRC9, HSPBP1, TRAF4, CFAP206, ST6GALNAC2, ELK1, SPATS1,
UPF1, BAIAP2, DNAH11, NRG2, MED25, BTBD10P1, P4HTM, IRF4, VSTM2L, NHSL3, LRP11, CCDC74B, RABL2A, WHRN, LRWD1, BICDL2, REPIN1, CCDC60, TSNAXIP1, EPHX1, DNAJB13, CCDC88C, TMEM201, CES1, DLEC1,
PIDD1, PRR15, RP1, SLC22A23, CD70, CIMAP1B, SLC25A29, SRCAP, CFAP144, VAV2, CCDC57, EZR, CFAP119, CDC42BPG, C6orf118, DYNC2I2, PITPNM1, UNC119B, JAG2, DENND6B, SLC27A2, CERS4, FCER2, CHERP, CATSPERD

Transcription factor: TP73 (tumor protein p73)
